Cell type: D2-MSN(medium spiny neuron), Lateral ganglionic eminence
Species: Homo sapiens
Database: CellMarker 2.0
Cell Ontology: CL:1001474
Papers: The coding and long noncoding single-cell atlas of the developing human fetal striatum. Science (New York, N.Y.) 2021 (PMID 33958447)
Tissue: Lateral ganglionic eminence
Condition: normal

Marker genes (4):
- GRIK3 (glutamate ionotropic receptor kainate type subunit 3): experiment (PMID 33958447)
- SIX3 (SIX homeobox 3): experiment (PMID 33958447)
- SIX3-AS1 (SIX3 antisense RNA 1): experiment (PMID 33958447)
- SP9 (Sp9 transcription factor): experiment (PMID 33958447)
